GO term: regulation of cell fate commitment
Species: Sus scrofa
Database: Gene Ontology annotations
Description: Any process that modulates the frequency, rate or extent of cell fate commitment. Cell fate commitment is the commitment of cells to specific cell fates and their capacity to differentiate into particular kinds of cells. Positional information is established through protein signals that emanate from a localized source within a cell (the initial one-cell zygote) or within a developmental field.
Identifier: GO:0010453
Parent terms: is a regulation of developmental process; is a regulation of cellular process
Regulates: regulates cell fate commitment
Child terms with annotated genes: negative regulation of cell fate commitment (9); positive regulation of cell fate commitment (4); regulation of cell fate specification (5); regulation of T-helper 17 cell lineage commitment (8)
Aspect: biological process
Evidence codes: IEA electronic annotation

Genes annotated directly (1):
- GDF3 (growth differentiation factor 3): involved in, IEA

Further genes annotated to more specific terms (14):
- BRD2 (bromodomain containing 2)
- CD69 (CD69 molecule)
- DKK1 (dickkopf WNT signaling pathway inhibitor 1)
- EP300 (E1A binding protein p300)
- FZD7 (frizzled class receptor 7)
- GLIS1 (GLIS family zinc finger 1)
- IL23A (interleukin 23 subunit alpha)
- JAK3 (Janus kinase 3)
- LOXL3 (lysyl oxidase like 3)
- MESP1 (mesoderm posterior bHLH transcription factor 1)
- SOX17 (SRY-box transcription factor 17)
- STAT5A (signal transducer and activator of transcription 5A)
- TBX21 (T-box transcription factor 21)
- WNT3A (Wnt family member 3A)
